Organism: Macaca mulatta
Source: Gene Ontology annotations
Aspect: biological process
Evidence codes: IEA electronic annotation

Genes annotated directly (2):
- GDF2 (growth differentiation factor 2): involved in, IEA
- TGFBR3 (transforming growth factor beta receptor 3): involved in, IEA

Further genes annotated to more specific terms (75):
ACVR1B, ARK2C, SMAD4, HSP90AB1, FERMT1, LRG1, FBXL15, ACVR1, BMP10, ENG, SMAD3, GDF7, KDR, ACVR2A, TSC22D1, NODAL, ELAPOR2, MEN1, ZEB2, SMAD2, UBE2O, ACVRL1, SOX11, CCN1, THBS1,
TGFB2, NUMA1, FLCN, BMP4, NOTCH1, TWSG1, TGFBR2, TGFB1I1, NRROS, GDF11, LOC709988, ZNF423, HFE, SULF1, BMPER, BMP5, CDKN1C, CITED2, SDCBP, BMP2, TGFBR1, RBPJ, FOXD1, BMP7, STK11,
HIPK2, GDF5, SCUBE3, DAB2, CREBBP, GIPC1, INHBA, CDH5, SNW1, NUP93, BMPR1A, NGLY1, EP300, BMPR2, CRB2, TGFB1, ILK, ING2, ATOH8, BMP6, RNF111, KCP, GDF6, ACVR2B, MYOCD

GO term: positive regulation of transmembrane receptor protein serine/threonine kinase signaling pathway
Any process that increases the rate, frequency, or extent of the series of molecular signals generated as a consequence of a transmembrane receptor serine/threonine kinase binding to its physiological ligand.
Identifier: GO:0090100
Synonyms: positive regulation of transmembrane receptor protein serine/threonine kinase signalling pathway
Parent terms: is a positive regulation of signal transduction; is a regulation of transmembrane receptor protein serine/threonine kinase signaling pathway
Regulates: positively regulates cell surface receptor protein serine/threonine kinase signaling pathway
Child terms with annotated genes: positive regulation of transforming growth factor beta receptor signaling pathway (25); positive regulation of BMP signaling pathway (25); positive regulation of activin receptor signaling pathway (3); positive regulation of SMAD protein signal transduction (31)
